# Mesangial proliferative glomerulonephritis

Organism: Homo sapiens
Source: DisGeNET, all sources
Class: Disease or Syndrome

Score 0.1 to 0.3 (8):
FBN1, FGFR1, RAPGEF1, NR4A1, VWF, ITGA8, GADD45G, PDGFD

Score below 0.1, mostly text-mined (29):
- IGAN1 (IgA nephropathy)
- THY1 (Thy-1 cell surface antigen)
- IL6 (interleukin 6)
- FN1 (fibronectin 1)
- ALB (albumin)
- ALOX5 (arachidonate 5-lipoxygenase)
- C3 (complement C3)
- C5AR1 (complement C5a receptor 1)
- DCN (decorin)
- GABPA (GA binding protein transcription factor subunit alpha)
- IL1B (interleukin 1 beta)
- CXCL10 (C-X-C motif chemokine ligand 10)
- NFE2L2 (NFE2 like bZIP transcription factor 2)
- NOS2 (nitric oxide synthase 2)
- PAEP (progestagen associated endometrial protein)
- PDGFB (platelet derived growth factor subunit B)
- PDGFRB (platelet derived growth factor receptor beta)
- PIK3CA (phosphatidylinositol-4,5-bisphosphate 3-kinase catalytic subunit alpha)
- PIK3CB (phosphatidylinositol-4,5-bisphosphate 3-kinase catalytic subunit beta)
- PIK3CD (phosphatidylinositol-4,5-bisphosphate 3-kinase catalytic subunit delta)
- PIK3CG (phosphatidylinositol-4,5-bisphosphate 3-kinase catalytic subunit gamma)
- PKD1 (polycystin 1, transient receptor potential channel interacting)
- SPG7 (SPG7 matrix AAA peptidase subunit, paraplegin)
- STAT1 (signal transducer and activator of transcription 1)
- TGFB1 (transforming growth factor beta 1)
- SOCS1 (suppressor of cytokine signaling 1)
- SLC22A8 (solute carrier family 22 member 8)
- PTPRT (protein tyrosine phosphatase receptor type T)
- SIRT1 (sirtuin 1)

UMLS: C0221238
